# DORAMAPIMOD

Organism: Homo sapiens
Source: Probes & Drugs

Targets (100):
- FLT1 (fms related receptor tyrosine kinase 1): biochemical pActivity 6.39
- EGFR (epidermal growth factor receptor): biochemical pActivity 5.2
- RIPK2 (receptor interacting serine/threonine kinase 2): biochemical pActivity 5.12
- MINK1 (misshapen like kinase 1): biochemical pActivity 6.96
- EPHA5 (EPH receptor A5): biochemical pActivity 5.87
- FLT3 (fms related receptor tyrosine kinase 3): biochemical pActivity 5.64
- RAF1 (Raf-1 proto-oncogene, serine/threonine kinase): biochemical pActivity 5.85
- YES1 (YES proto-oncogene 1, Src family tyrosine kinase): biochemical pActivity 5.31
- NTRK1 (neurotrophic receptor tyrosine kinase 1): biochemical pActivity 6.06
- FGFR4 (fibroblast growth factor receptor 4): biochemical pActivity 5.16
- MUSK (muscle associated receptor tyrosine kinase): biochemical pActivity 5.72
- LTK (leukocyte receptor tyrosine kinase): biochemical pActivity 5.85
- CAMK2B (calcium/calmodulin dependent protein kinase II beta): biochemical pActivity 4.4
- FGR (FGR proto-oncogene, Src family tyrosine kinase): biochemical pActivity 5.07
- DDR2 (discoidin domain receptor tyrosine kinase 2): biochemical pActivity 7.48
- PRKD2 (protein kinase D2): biochemical pActivity 5.5
- MAP3K7 (mitogen-activated protein kinase kinase kinase 7): biochemical pActivity 6.05
- FGFR1 (fibroblast growth factor receptor 1): biochemical pActivity 5.37
- MKNK1 (MAPK interacting serine/threonine kinase 1): biochemical pActivity 5.2
- LCK (LCK proto-oncogene, Src family tyrosine kinase): biochemical pActivity 5.81
- CIT (citron rho-interacting serine/threonine kinase): biochemical pActivity 5.68
- TAB1 (TGF-beta activated kinase 1 (MAP3K7) binding protein 1): biochemical pActivity 6.05
- PDGFRB (platelet derived growth factor receptor beta): biochemical pActivity 5.96
- CDC42BPA (CDC42 binding protein kinase alpha): biochemical pActivity 5.03
- ABL2 (ABL proto-oncogene 2, non-receptor tyrosine kinase): biochemical pActivity 5.89
- KDR (kinase insert domain receptor): biochemical pActivity 5.5
- HCK (HCK proto-oncogene, Src family tyrosine kinase): inhibitor; biochemical pActivity 5.77
- CHEK2 (checkpoint kinase 2): biochemical pActivity 4.72
- RET (ret proto-oncogene): biochemical pActivity 6.62
- FLT4 (fms related receptor tyrosine kinase 4): biochemical pActivity 5.6
- FGFR2 (fibroblast growth factor receptor 2): biochemical pActivity 4.62
- EPHA4 (EPH receptor A4): biochemical pActivity 5.54
- MERTK (MER proto-oncogene, tyrosine kinase): biochemical pActivity 5.43
- CSF1R (colony stimulating factor 1 receptor): biochemical pActivity 5.09
- KIT (KIT proto-oncogene, receptor tyrosine kinase): biochemical pActivity 6.61
- EPHA3 (EPH receptor A3): biochemical pActivity 6.06
- MAPK8 (mitogen-activated protein kinase 8): biochemical pActivity 5.04
- TNIK (TRAF2 and NCK interacting kinase): biochemical pActivity 6.85
- LYN (LYN proto-oncogene, Src family tyrosine kinase): biochemical pActivity 5.8
- MAPK9 (mitogen-activated protein kinase 9): inhibitor; biochemical pActivity 6.74
- ACVR1B (activin A receptor type 1B): biochemical pActivity 4.36
- EPHB1 (EPH receptor B1): biochemical pActivity 5.34
- PIM2 (Pim-2 proto-oncogene, serine/threonine kinase): inhibitor; biochemical pActivity 5.78
- PDXK (pyridoxal kinase): inhibitor; biochemical pActivity 5.82
- MAPK14 (mitogen-activated protein kinase 14): inhibitor; biochemical pActivity 8.52; cellular pActivity 7.0; drug target
- PRKCB (protein kinase C beta): biochemical pActivity 4.78
- SRC (SRC proto-oncogene, non-receptor tyrosine kinase): biochemical pActivity 4.46
- HSPB1 (heat shock protein family B (small) member 1): cellular pActivity 7.24
- CDK7 (cyclin dependent kinase 7): biochemical pActivity 5.51
- MKNK2 (MAPK interacting serine/threonine kinase 2): biochemical pActivity 5.8
- TNF (tumor necrosis factor): biochemical pActivity 6.11; cellular pActivity 7.75
- FRK (fyn related Src family tyrosine kinase): biochemical pActivity 6.18
- MAPK1 (mitogen-activated protein kinase 1): biochemical pActivity 5.04
- EPHA8 (EPH receptor A8): biochemical pActivity 6.57
- MAPK13 (mitogen-activated protein kinase 13): biochemical pActivity 8.1; cellular pActivity 7.75
- NQO2 (N-ribosyldihydronicotinamide:quinone dehydrogenase 2): inhibitor; biochemical pActivity 5.8
- TTK (TTK protein kinase): biochemical pActivity 5.48
- ABCB1 (ATP binding cassette subfamily B member 1): cellular pActivity 6.28
- FER (FER tyrosine kinase): biochemical pActivity 4.77
- PRKCD (protein kinase C delta): biochemical pActivity 5.72
- CDC42BPB (CDC42 binding protein kinase beta): biochemical pActivity 6.04
- EPHA7 (EPH receptor A7): biochemical pActivity 6.07
- NLK (nemo like kinase): biochemical pActivity 6.0
- MAP4K4 (mitogen-activated protein kinase kinase kinase kinase 4): biochemical pActivity 7.05
- GSK3B (glycogen synthase kinase 3 beta): biochemical pActivity 4.43
- STK10 (serine/threonine kinase 10): biochemical pActivity 7.92
- PDGFRA (platelet derived growth factor receptor alpha): biochemical pActivity 5.92
- MAPK11 (mitogen-activated protein kinase 11): biochemical pActivity 8.1; cellular pActivity 7.75
- DDR1 (discoidin domain receptor tyrosine kinase 1): inhibitor; biochemical pActivity 6.21
- MARK2 (microtubule affinity regulating kinase 2): biochemical pActivity 4.37
- FYN (FYN proto-oncogene, Src family tyrosine kinase): biochemical pActivity 4.62
- MAPKAPK2 (MAPK activated protein kinase 2): inhibitor; biochemical pActivity 5.99
- EPHB2 (EPH receptor B2): biochemical pActivity 6.36
- EPHA1 (EPH receptor A1): biochemical pActivity 5.01
- MAP3K20 (mitogen-activated protein kinase kinase kinase 20): biochemical pActivity 6.07
- BLK (BLK proto-oncogene, Src family tyrosine kinase): biochemical pActivity 6.17
- MAPK12 (mitogen-activated protein kinase 12): inhibitor; biochemical pActivity 7.52
- EPHA6 (EPH receptor A6): biochemical pActivity 5.7
- BRAF (B-Raf proto-oncogene, serine/threonine kinase): biochemical pActivity 6.32
- CDC42BPG (CDC42 binding protein kinase gamma): biochemical pActivity 5.92
- EPHB3 (EPH receptor B3): biochemical pActivity 5.03
- CDK19 (cyclin dependent kinase 19): biochemical pActivity 6.7
- ABL1 (ABL proto-oncogene 1, non-receptor tyrosine kinase): biochemical pActivity 5.64
- TIE1 (tyrosine kinase with immunoglobulin like and EGF like domains 1): biochemical pActivity 8.08
- CDK13 (cyclin dependent kinase 13): biochemical pActivity 5.96
- EPHB4 (EPH receptor B4): biochemical pActivity 6.05
- ANKK1 (ankyrin repeat and kinase domain containing 1): biochemical pActivity 6.0
- CDK5 (cyclin dependent kinase 5): biochemical pActivity 5.7
- EPHA2 (EPH receptor A2): biochemical pActivity 5.36
- TYRO3 (TYRO3 protein tyrosine kinase): biochemical pActivity 5.7
- NTRK2 (neurotrophic receptor tyrosine kinase 2): biochemical pActivity 6.24
- PTK2 (protein tyrosine kinase 2): biochemical pActivity 5.15
- PTK2B (protein tyrosine kinase 2 beta): biochemical pActivity 6.0; cellular pActivity 5.82
- MAPK15 (mitogen-activated protein kinase 15): biochemical pActivity 5.52
- PKM (pyruvate kinase M1/2): inhibitor; biochemical pActivity 5.7
- MAPK10 (mitogen-activated protein kinase 10): biochemical pActivity 6.96
- NTRK3 (neurotrophic receptor tyrosine kinase 3): biochemical pActivity 6.72
- CDK8 (cyclin dependent kinase 8): biochemical pActivity 6.66
- SLK (STE20 like kinase): biochemical pActivity 6.82
- TEK (TEK receptor tyrosine kinase): biochemical pActivity 7.7
